Disease: sick sinus syndrome
Species: Homo sapiens
Database: Rat Genome Database disease ontology annotations
Description: A condition caused by dysfunctions related to the SINOATRIAL NODE including impulse generation (CARDIAC SINUS ARREST) and impulse conduction (SINOATRIAL EXIT BLOCK). It is characterized by persistent BRADYCARDIA, chronic ATRIAL FIBRILLATION, and failure to resume sinus rhythm following CARDIOVERSION. This syndrome can be congenital or acquired, particularly after surgical correction for heart defects.
Identifier: DOID:13884
Synonyms: Sick Sinus Node Syndrome; Sinus Node Disease; Sinus Node Diseases; sinus node dysfunction; sinus node infection
Parent terms: is a sinoatrial node disease; is a syndrome; is a Sinus Arrhythmia; is a Heart Block
Child terms with annotated genes: Sick Sinus Syndrome 3 (1); Sick Sinus Syndrome 4 (1); Sick Sinus Syndrome 1, Autosomal Recessive (1); Sick Sinus Syndrome 2, Autosomal Dominant (1)
Evidence codes: EXP inferred from experiment; IAGP association of genotype and phenotype; ISS sequence or structural similarity

Genes annotated directly (11):
- AGT (angiotensinogen): IAGP PMID:22242192
- ANK2 (ankyrin 2): susceptibility, IAGP PMID:15178757
- CACNA1D (calcium voltage-gated channel subunit alpha1 D): EXP from CTD PMID:26831068; ISS from MouseDO
- HCN1 (hyperpolarization activated cyclic nucleotide gated potassium channel 1): ISS from MouseDO
- KCNJ5 (potassium inwardly rectifying channel subfamily J member 5): EXP from CTD PMID:26831068
- LMNA (lamin A/C): IAGP from ClinVar PMID:25741868
- MECP2 (methyl-CpG binding protein 2): IAGP from ClinVar PMID:32581362
- MYH6 (myosin heavy chain 6): EXP from CTD PMID:21378987
- POMC (proopiomelanocortin): EXP from CTD PMID:19039989
- SCN5A (sodium voltage-gated channel alpha subunit 5): IAGP from ClinVar PMID:20129283; ISS from MouseDO
- SNTA1 (syntrophin alpha 1): IAGP from ClinVar PMID:25741868

Further genes annotated to more specific terms (2):
GNB2 HCN4
